Disease: Allanson Pantzar McLeod syndrome
Species: Homo sapiens
Database: DisGeNET, curated associations
UMLS: C0266313
Class: Disease or Syndrome

Associated genes (4):
- REN (renin): score 0.79; CTD, GENOMICS_ENGLAND, ORPHANET, UNIPROT; 3 papers
- ACE (angiotensin I converting enzyme): score 0.76; CTD, GENOMICS_ENGLAND, ORPHANET; 3 papers
- AGT (angiotensinogen): score 0.71; CTD, GENOMICS_ENGLAND, ORPHANET, UNIPROT; 4 papers
- AGTR1 (angiotensin II receptor type 1): score 0.70; CTD, GENOMICS_ENGLAND, ORPHANET, UNIPROT; 3 papers
